Organism: Sus scrofa
Source: Gene Ontology annotations
Aspect: molecular function
Evidence codes: IEA electronic annotation

Genes annotated directly (1):
- UHRF1 (ubiquitin like with PHD and ring finger domains 1): enables, IEA

GO term: histone H3K18 ubiquitin ligase activity
Catalysis of the transfer of a ubiquitin molecule to histone 3 at the lysine-18 residue.
Identifier: GO:0140248
Parent terms: is a histone H3 ubiquitin ligase activity
